Organism: Bos taurus
Source: Gene Ontology annotations
Aspect: biological process
Evidence codes: IEA electronic annotation

Genes annotated directly (1):
- NFE2L2 (NFE2 like bZIP transcription factor 2): involved in, IEA

GO term: positive regulation of glutathione biosynthetic process
Any process that activates or increases the frequency, rate or extent of glutathione biosynthetic process.
Identifier: GO:1903788
Synonyms: positive regulation of glutathione anabolism; positive regulation of glutathione biosynthesis; positive regulation of glutathione formation; positive regulation of glutathione synthesis; up regulation of glutathione anabolism; up regulation of glutathione biosynthesis
Parent terms: is a positive regulation of biosynthetic process; is a regulation of glutathione biosynthetic process
Regulates: positively regulates glutathione biosynthetic process
